# LL22NC03-80A10.6

Organism: Homo sapiens
Source: miEAA, NPInter precursor

microRNAs (4):
hsa-mir-181c, hsa-mir-181d, hsa-mir-421, hsa-mir-6807
